# LINC00483

Organism: Homo sapiens
Source: miEAA, miRTarBase mature

microRNAs (3):
- hsa-miR-9-5p
- hsa-miR-26b-5p
- hsa-miR-106b-5p
